Sarcoma Kaposi
Homo sapiens, miEAA, MNDR precursor

microRNAs (12):
- hsa-mir-509-1
- hsa-mir-1972-1
- hsa-mir-664a
- hsa-mir-1184-1
- hsa-mir-486-1
- hsa-mir-124-3
- hsa-mir-124-2
- hsa-mir-663a
- hsa-mir-451a
- hsa-mir-203a
- hsa-mir-151a
- hsa-mir-371a
